ROMO1 (Homo sapiens): relations recorded in MSigDB transcription factor motif sets

ROMO1 has its expression controlled by ELK1; FOXO4.